# D-ribose metabolic process

Organism: Drosophila melanogaster
Source: Gene Ontology annotations
Aspect: biological process
Evidence codes: IBA biological aspect of ancestor; IEA electronic annotation

The chemical reactions and pathways involving D-ribose (ribo-pentose). As beta-D-ribofuranose, D-ribose forms the glycose group of all ribonucleosides, ribonucleotides and ribonucleic acids, and also of ribose phosphates, various glycosides, some coenzymes and some forms of vitamin B12.

Genes annotated directly (3):
- CG13369 (uncharacterized protein): involved in, IEA
- CG17010 (uncharacterized protein): involved in, IEA
- Rpi (Ribose-5-phosphate isomerase): involved in, IBA

Identifier: GO:0006014
Synonyms: D-ribose metabolism
Parent terms: is a pentose metabolic process
Child terms with annotated genes: D-ribose catabolic process (2)
